# SB-693162

Organism: Homo sapiens
Source: Probes & Drugs

Targets (10):
- GSK3B (glycogen synthase kinase 3 beta): biochemical pActivity 6.16
- MAP3K19 (mitogen-activated protein kinase kinase kinase 19): inhibitor
- PKN2 (protein kinase N2): inhibitor; biochemical pActivity 6.8
- PKN3 (protein kinase N3): inhibitor; biochemical pActivity 5.89
- PRKACA (protein kinase cAMP-activated catalytic subunit alpha): biochemical pActivity 6.02
- PRKCI (protein kinase C iota): inhibitor; biochemical pActivity 5.62
- ROCK1 (Rho associated coiled-coil containing protein kinase 1): biochemical pActivity 6.48
- ROCK2 (Rho associated coiled-coil containing protein kinase 2): inhibitor; biochemical pActivity 5.74
- RPS6KA5 (ribosomal protein S6 kinase A5): biochemical pActivity 6.85
- RPS6KB1 (ribosomal protein S6 kinase B1): biochemical pActivity 7.3
